# P00050 Plasminogen activating cascade

Organism: Homo sapiens
Source: miEAA, miRWalk Pathways mature

microRNAs (30):
- hsa-miR-145-5p
- hsa-miR-192-5p
- hsa-miR-21-5p
- hsa-miR-99a-5p
- hsa-miR-124-3p
- hsa-miR-155-5p
- hsa-miR-409-3p
- hsa-miR-16-5p
- hsa-miR-29b-3p
- hsa-miR-29c-3p
- hsa-miR-193b-3p
- hsa-miR-9-5p
- hsa-miR-29a-3p
- hsa-miR-125b-5p
- hsa-miR-144-3p
- hsa-miR-335-5p
- hsa-miR-100-5p
- hsa-miR-140-5p
- hsa-miR-27a-3p
- hsa-miR-204-5p
- hsa-miR-23b-3p
- hsa-miR-143-3p
- hsa-miR-132-3p
- hsa-miR-27b-3p
- hsa-miR-222-3p
- hsa-miR-26b-5p
- hsa-miR-215-5p
- hsa-miR-301a-3p
- hsa-miR-138-5p
- hsa-miR-30c-5p
